Organism: Homo sapiens
Source: Harmonizome dataset PFOCR Pathway Figure Associations 2024
Set type: pathway
Association: protein-pathway associations extracted from figures in published literature
Measurement: association by literature curation

Genes (8):
AMBRA1, ATG10, ATG12, ATG13, ATG3, ATG5, ATG7, UVRAG

Gene set: PMC2696814__F1
Autophagy in the Pathogenesis of Disease (Pathway Figure Optical Character Recognition, )
Study: PMC2696814
Link: https://pfocr.wikipathways.org/figures/PMC2696814__F1.html
